Pseudoalteromonas haloplanktis: curated Gene Ontology annotations
Source: UniProt-GOA
Evidence codes: EXP inferred from experiment

alpha-amylase activity (molecular function, GO:0004556)
- amy (Alpha-amylase): enables, EXP PMID:1544904

glycine:sodium symporter activity (molecular function, GO:0015375)
- dagA (Na(+)-linked D-alanine glycine permease): enables, EXP PMID:1447975

extracellular region (cellular component, GO:0005576)
- amy: located in, EXP PMID:1544904
